# external sensory organ

Organism: Drosophila melanogaster
Source: FlyBase phenotype annotations (phenotypic class, or the anatomical structure affected)
Further genes annotated only to more specific terms: 1884

Sensory organ that has external structures that detect mechanical or chemical stimuli.

Genes whose perturbation gives this phenotype (32):
- N (Notch): N<55e11> (somatic clone) PMID:8876239; N<int.hs> (heat sensitive) PMID:8601489; N<l1N-ts1> (heat sensitive) PMID:17084357
- ttk (tramtrack): ttk<69.hs> (embryonic stage, heat sensitive) PMID:7748559; ttk<osn> (adult stage, somatic clone) PMID:7748559; ttk<69.hs> (heat sensitive) PMID:9226453; 1 more
- fand (fandango): fand<fas-2> (embryonic stage) PMID:9636088
- ded (depleted): ded<G371> PMID:8060613; ded<I26> PMID:8060613
- nompA (no mechanoreceptor potential A): nompA<GFP> PMID:11239432
- cnk (connector enhancer of ksr): cnk<unspecified> (embryonic stage, germline clone) PMID:9927462
- corto (corto): corto<420> (adult stage) PMID:9463384
- RabX1 (RabX1): RabX1<k06908> PMID:7789767
- phyl (phyllopod): phyl<15> PMID:7888014; phyl<2366> PMID:7888014
- WASp (WASp): WASp<3> (somatic clone) PMID:21194948
- l(2)gl (lethal (2) giant larvae): l(2)gl<ts3> PMID:11117747
- Ubx (Ultrabithorax): Ubx<Ia.hs> (heat sensitive) PMID:1353440; Ubx<195> PMID:7911774
- sca (scabrous): sca<BP2> PMID:11784069
- AP-2alpha (Adaptor Protein complex 2, alpha subunit): AP-2α<ear5> PMID:22474327
- numb (numb): numb<hs.PU> (embryonic stage) PMID:8313469; numb<S52F> (somatic clone) PMID:16139215; numb<2> (somatic clone) PMID:8876239
- mud (mushroom body defect): mud<4> (P-stage) PMID:21074723; mud<f01205> (P-stage) PMID:21074723
- Antp (Antennapedia): Antp<25> PMID:1353440; Antp<hs.PHTA> (heat sensitive) PMID:1353440
- emc (extra macrochaetae): emc<ip15> PMID:7956831
- zip (zipper): zip<1> (ectopic) PMID:8948580
- l(1)3Db (lethal (1) 3Db): l(1)3Db<X1> PMID:9226453
- spdo (sanpodo): spdo<G104> PMID:9550717; spdo<K433> PMID:9550717
- Poxn (Pox neuro): Poxn<hs.sev> PMID:7555735
- Cul3 (Cullin 3): Cul3<06430> (ectopic, somatic clone) PMID:15511641; Cul3<gft2> (ectopic, somatic clone) PMID:15511641
- Dfd (Deformed): Dfd<hs.PK> (ectopic, heat sensitive) PMID:8948580
- msi (musashi): msi<1> PMID:11333984
- fkh (fork head): fkh<6> (ectopic) PMID:8948580
- l(2)gd1 (lethal (2) giant discs 1): l(2)gd1<24> PMID:17084357; l(2)gd1<08> PMID:17084357; l(2)gd1<08> (somatic clone) PMID:17084357; 1 more
- ct (cut): ct<L242> PMID:2016040; ct<C145> PMID:7555735; ct<L221> PMID:2016040; 5 more
- sens (senseless): sens<M256> PMID:8060613; sens<M608> PMID:8060613; sens<I235> PMID:8060613
- ase (asense): ase<hs.PD> PMID:8491195
- neb (nebbish): neb<k00802> PMID:7789767
- stg (string): stg<2> PMID:9226453

Identifier: FBbt:00005168
Synonyms: eo; es
Parent terms: is a sense organ
Child terms with annotated genes: external sensillum (1354); external compound sense organ (1416)
